Organism: Homo sapiens
Source: ChEA3 tissue library, ovary
Content: genes co-expressed with the factor in samples of this tissue

Co-expressed genes (300):
RBM28, FAM9A, PGAM1P9, HNRNPA1P53, CTD-2102P23.1, ATF4P3, POLR3GP1, RP11-570L14.1, RP11-456J20.1, OR4A48P, MTND1P8, RP11-490H24.5, BNIP3P37, SUCLG2P4, RP11-52B19.10, AC000374.1, C1DP4, RP11-455G16.1, RP11-486O13.3, AZU1P1, RPS10P20, MTND5P27, RP11-46B11.2, AL356585.1, AL356585.2,
IGHV3-25, RPL12P30, PRDX2P2, TRIM63, CFAP144P2, PGAM1P10, TRAF6P1, ASMT, GPR101, PGAM1P12, CARM1LP, RPL7AP73, RP11-369G6.2, PLA2G2C, RP11-312J18.5, TEX9, RP11-341G5.2, CARD8, RP11-124D2.7, GCNT1P1, RP11-485M7.1, OR7E111P, DDX11L9, MTHFD2P1, NDUFAF4P1,
RP11-77K12.7, RPAP1, AC010240.2, BNIP3P27, IGLL3P, AL365273.1, RP11-797H7.1, MEIG1, RP11-757G14.3, RP11-145E5.5, ENPP7P12, RP11-113A11.1, ZNF418, SIRPD, RP11-655B23.1, RP5-1132H15.3, PHB1P5, TREH, RP11-1G11.2, MDS2, GNPDA2, RP11-409C19.2, RP11-631M6.2, GEMIN8P4, RP11-464D20.2,
MTCO1P11, KBTBD12, RP3-347M6.2, C9orf78, CBX1P2, DCAF1, RP11-229P13.27, SIRT2, GAPDHP47, ABHD1, FTLP14, PNLIPP1, CTD-3006G17.2, FABP5P11, GAPDHP70, RP11-386M24.4, CELP, RP11-603B24.1, CAV3, RP11-325E14.5, TAS2R64P, MAP1LC3BP1, RPL5P13, VSX1, ZNF705D,
TGFBR3, MTCO1P18, AHCYP7, ELOCP33, ZMAT1, RP11-446E24.4, NDE1P2, LL0XNC01-116E7.5, CDHR3, AC067945.3, KARS1P3, NUDT7, ATAT1, LL0XNC01-16G2.1, TTLL9, AC092798.2, ERLEC1P1, TLK1, RP13-75G22.1, RP11-43F13.1, NAV3, RP11-686D22.7, TAL1, TBL1Y, RP11-1099M24.7,
RP11-474D14.2, RP1-95L4.2, RP13-582O9.6, MYL4, PGAM1P6, PDSS1P1, PTMAP4, YBX1P10, LYPD5, GAPDHP38, MPZ, RP11-788M5.3, CTD-2248H3.1, KCNA7, KIAA0408, RP11-249L21.4, RP11-341N2.5, ZNF141, ZNF277, ASB11, COG7, KLF4P1, TBX19, RP11-266I3.1, TTF1,
GAPDHP55, CFAP73, NUP160, GABRB2, TRIM21, PTTG2, ZNF613, CCSER1, RP11-134E15.2, UBE2MP1, RWDD4P2, PLAA, SLC4A5, GPC2, AC006116.27, FBXO25, SPATA21, GGT8P, SPIN2A, TMCO5B, RP11-791G16.2, RP11-163E9.2, TSLIG1, CSTPP1, SERBP1P5,
USP17L15, SPAG8, LST1, BDH2P1, AL135791.1, AP000357.4, ALDH5A1, RP11-192C21.1, MEIS2, C6orf141, SMAP2, SLC60A2P1, SMIM21, ZBTB8OSP2, CFAP251, BPIFB4, LRRC19, MACIR, USP17L19, FAM8A6P, ASB4, RP11-126O22.9, FER, ZC3H12D, RP11-10L12.2,
LINC00680, ASPRV1, GTF2IP11, RP11-47I22.4, CH17-60O17.11, IGHVII-44-2D, RP3-375P9.2, RP11-1415C14.4, RP11-381E24.1, TBC1D3, SPPL2B, RP11-678L1.1, HMGCLL1, AC016894.1, REV3L, CTC-232P5.4, NMNAT1, TRBV12-3, HSP90AB4P, DHRS12, POLR1HASP, VPS35L, RP11-480I12.9, TMEM80, FES,
CACNA1E, AP002962.1, RP11-471B18.1, PATZ1, RP11-288K12.1, DNAJC30, TRAPPC6B, USB1, ZNF791, GRIP2, CSNK1G3, TMEM143, UCP3, FBXW12, ARL17B, C20orf96, KCNK17, GOT2, TMPRSS7, CFAP54, ATAD3C, SENP6, ZBTB3, WHAMMP3, SLC38A6,
KDM3A, SCAI, MPP7, GPM6A, HAP1, N4BP2L2, CLEC14A, TEX47, KPNA5, ZNF66, STX16-NPEPL1, TAS2R43, NOL6, SRD5A1, AC139103.1, CACNA1A, GBA1LP, HTATSF1P1, CFL1P1, PARP15, GIPR, BDP1, ASB3, SCD5, RP11-1396O13.2,
PITPNM2, AL136097.1, SVIL, BAIAP2L1, NUDT22, NEDD4, ZFP37, DCLRE1C, FNIP2, GBP3, POLR3D, RP11-313J2.1, PABPC1P1, TCTN1, PKNOX2, SLC18A1, CCR4, KCTD11, LCLAT1, FAM228B, CTC-471F3.5, CKS1BP6, EPHA7, MARVELD2, TLE1

Transcription factor: ZNF660 (zinc finger protein 660)
